Organism: Rattus norvegicus
Source: Gene Ontology annotations
Aspect: molecular function
Evidence codes: ISO sequence orthology; ISS sequence or structural similarity

Genes annotated directly (4):
- Cd36 (CD36 molecule): enables, ISO
- Cd36l1 (CD36 molecule like 1): enables, ISO
- Fcnb (ficolin B): enables, ISS
- LOC134486712 (platelet glycoprotein 4-like): enables, ISO

GO term: lipoteichoic acid immune receptor activity
Combining with lipoteichoic acid and transmitting the signal to initiate an innate immune response.
Identifier: GO:0070892
Parent terms: is a pattern recognition receptor activity
